Organism: Mus musculus
Source: Mouse Genome Informatics, Mammalian Phenotype annotations of single-gene genotypes

Genes whose perturbation gives this phenotype (64):
- Ppp1r35 (protein phosphatase 1, regulatory subunit 35): Ppp1r35<tm1.1(KOMP)Vlcg>/Ppp1r35<+>
- Chn1 (chimerin 1): Chn1<tm1.1(KOMP)Vlcg>/Chn1<tm1.1(KOMP)Vlcg>
- Wwox (WW domain-containing oxidoreductase): Wwox<tm1Ria>/Wwox<tm1Ria> PMID:18487609
- Eif4g2 (eukaryotic translation initiation factor 4, gamma 2): Eif4g2<tm1b(KOMP)Wtsi>/Eif4g2<+>
- Vsx1 (visual system homeobox 1): Vsx1<em1(IMPC)Ccpcz>/Vsx1<em1(IMPC)Ccpcz>
- Rnf7 (ring finger protein 7): Rnf7<tm1a(EUCOMM)Wtsi>/Rnf7<+>
- Slc28a1 (solute carrier family 28 (sodium-coupled nucleoside transporter), member 1): Slc28a1<em1Govr>/Slc28a1<em1Govr> PMID:37264059
- Aqp1 (aquaporin 1): Aqp1<tm1b(EUCOMM)Wtsi>/Aqp1<tm1b(EUCOMM)Wtsi>
- Atf2 (activating transcription factor 2): Atf2<tm1b(EUCOMM)Hmgu>/Atf2<+>
- Cul4a (cullin 4A): Cul4a<tm1b(EUCOMM)Hmgu>/Cul4a<tm1b(EUCOMM)Hmgu>
- Tmt1b (thiol methyltransferase 1B): Tmt1b<tm1.1(KOMP)Vlcg>/Tmt1b<tm1.1(KOMP)Vlcg>
- Ipp (IAP promoted placental gene): Ipp<tm1.1(KOMP)Vlcg>/Ipp<tm1.1(KOMP)Vlcg>
- Adcy9 (adenylate cyclase 9): Adcy9<tm1b(EUCOMM)Wtsi>/Adcy9<+>
- Hmbox1 (homeobox containing 1): Hmbox1<em1(IMPC)Tcp>/Hmbox1<em1(IMPC)Tcp>
- Rin3 (Ras and Rab interactor 3): Rin3<tm1.1(KOMP)Vlcg>/Rin3<tm1.1(KOMP)Vlcg>
- Gipc3 (GIPC PDZ domain containing family, member 3): Gipc3<tm1b(KOMP)Wtsi>/Gipc3<tm1b(KOMP)Wtsi>
- Foxo3 (forkhead box O3): Foxo3<tm1.1(KOMP)Vlcg>/Foxo3<tm1.1(KOMP)Vlcg>
- Hsd17b1 (hydroxysteroid (17-beta) dehydrogenase 1): Hsd17b1<tm1.1(KOMP)Vlcg>/Hsd17b1<tm1.1(KOMP)Vlcg>
- Cpe (carboxypeptidase E): Cpe<tm1b(EUCOMM)Hmgu>/Cpe<tm1b(EUCOMM)Hmgu>
- Lepr (leptin receptor): Lepr<tm1b(EUCOMM)Wtsi>/Lepr<tm1b(EUCOMM)Wtsi>
- Slc25a4 (solute carrier family 25 (mitochondrial carrier, adenine nucleotide translocator), member 4): Slc25a4<tm1a(EUCOMM)Wtsi>/Slc25a4<tm1a(EUCOMM)Wtsi>
- Cdca8 (cell division cycle associated 8): Cdca8<tm1a(KOMP)Wtsi>/Cdca8<+>
- Cyp11b2 (cytochrome P450, family 11, subfamily b, polypeptide 2): Cyp11b2<tm1Hsk>/Cyp11b2<tm1Hsk> PMID:15731365
- Slc26a3 (solute carrier family 26, member 3): Slc26a3<tm1Sole>/Slc26a3<tm1Sole> PMID:17001077
- Bsnd (barttin CLCNK type accessory beta subunit): Bsnd<tm1Suc>/Bsnd<tm1Suc> PMID:21593186; Bsnd<tm1.1Suc>/Bsnd<tm1.1Suc> PMID:21593186
- Zscan10 (zinc finger and SCAN domain containing 10): Zscan10<Gt(285B6)1.1Cmhd>/Zscan10<Gt(285B6)1.1Cmhd> PMID:25111779
- Tbc1d4 (TBC1 domain family, member 4): Tbc1d4<tm1b(EUCOMM)Hmgu>/Tbc1d4<tm1b(EUCOMM)Hmgu>
- Eif4enif1 (eukaryotic translation initiation factor 4E nuclear import factor 1): Eif4enif1<em1(IMPC)Tcp>/Eif4enif1<+>
- Hspa5 (heat shock protein family A (Hsp70) member 5): Hspa5<tm1.1(KOMP)Vlcg>/Hspa5<+>
- Hsd11b2 (hydroxysteroid 11-beta dehydrogenase 2): Hsd11b2<tm1Yko>/Hsd11b2<tm1Yko> PMID:10074485
- Lrba (LPS-responsive beige-like anchor): Lrba<em1(IMPC)Wtsi>/Lrba<em1(IMPC)Wtsi>
- Cpa2 (carboxypeptidase A2, pancreatic): Cpa2<tm1b(EUCOMM)Hmgu>/Cpa2<tm1b(EUCOMM)Hmgu>
- Krt1 (keratin 1): Krt1<em1(IMPC)Ccpcz>/Krt1<em1(IMPC)Ccpcz>
- Rnf25 (ring finger protein 25): Rnf25<tm1.1(KOMP)Vlcg>/Rnf25<tm1.1(KOMP)Vlcg>
- Rad21l (RAD21-like (S. pombe)): Rad21l<tm1b(KOMP)Wtsi>/Rad21l<tm1b(KOMP)Wtsi>
- Proser2 (proline and serine rich 2): Proser2<em1(IMPC)Ccpcz>/Proser2<em1(IMPC)Ccpcz>
- Asb1 (ankyrin repeat and SOCS box-containing 1): Asb1<em1(IMPC)Ccpcz>/Asb1<em1(IMPC)Ccpcz>
- Abhd8 (abhydrolase domain containing 8): Abhd8<tm1b(EUCOMM)Wtsi>/Abhd8<tm1b(EUCOMM)Wtsi>
- Clcnkb (chloride channel, voltage-sensitive Kb): Clcnkb<em1Haca>/Clcnkb<em1Haca> PMID:27421685
- Zbtb24 (zinc finger and BTB domain containing 24): Zbtb24<tm1b(EUCOMM)Hmgu>/Zbtb24<+>
- Agpat1 (1-acylglycerol-3-phosphate O-acyltransferase 1): Agpat1<tm1.1(KOMP)Vlcg>/Agpat1<+>
- Elk4 (ETS transcription factor ELK4): Elk4<tm1a(EUCOMM)Wtsi>/Elk4<tm1a(EUCOMM)Wtsi>
- Oxgr1 (oxoglutarate (alpha-ketoglutarate) receptor 1): Oxgr1<tm1(KOMP)Vlcg>/Oxgr1<tm1(KOMP)Vlcg> PMID:23934124
- Pdgfd (platelet-derived growth factor, D polypeptide): Pdgfd<tm1Ueks>/Pdgfd<tm1Ueks> PMID:27032083
- Farsa (phenylalanyl-tRNA synthetase, alpha subunit): Farsa<tm2a(EUCOMM)Wtsi>/Farsa<+>
- Phip (pleckstrin homology domain interacting protein): Phip<em1(IMPC)Wtsi>/Phip<+>
- Psg25 (pregnancy-specific beta-1-glycoprotein 25): Psg25<em1(IMPC)Wtsi>/Psg25<em1(IMPC)Wtsi>
- Apoc4 (apolipoprotein C-IV): Apoc4<tm1.1(KOMP)Mbp>/Apoc4<tm1.1(KOMP)Mbp>
- Aldh16a1 (aldehyde dehydrogenase 16 family, member A1): Aldh16a1<tm1a(EUCOMM)Wtsi>/Aldh16a1<tm1a(EUCOMM)Wtsi>
- Sord (sorbitol dehydrogenase): Sord<em1(IMPC)Ccpcz>/Sord<em1(IMPC)Ccpcz>
- Gar1 (GAR1 ribonucleoprotein): Gar1<tm1a(EUCOMM)Wtsi>/Gar1<+>
- Acsm2 (acyl-CoA synthetase medium-chain family member 2): Acsm2<tm1.1(KOMP)Vlcg>/Acsm2<tm1.1(KOMP)Vlcg>
- Ap4e1 (adaptor-related protein complex AP-4, epsilon 1): Ap4e1<tm1b(KOMP)Wtsi>/Ap4e1<tm1b(KOMP)Wtsi>
- Adad1 (adenosine deaminase domain containing 1): Adad1<em1(IMPC)J>/Adad1<+>
- Kctd1 (potassium channel tetramerisation domain containing 1): Kctd1<Mhdahst014>/Kctd1<+> PMID:28818080
- Prkab1 (protein kinase, AMP-activated, beta 1 non-catalytic subunit): Prkab1<tm1b(KOMP)Wtsi>/Prkab1<tm1b(KOMP)Wtsi>
- Nucks1 (nuclear casein kinase and cyclin-dependent kinase substrate 1): Nucks1<tm1b(EUCOMM)Hmgu>/Nucks1<tm1b(EUCOMM)Hmgu>
- Cstdc2 (cystatin domain containing 2): Cstdc2<em1(IMPC)Tcp>/Cstdc2<em1(IMPC)Tcp>
- Slc12a1 (solute carrier family 12, member 1): Slc12a1<urehr3>/Slc12a1<urehr3> PMID:17264314; Slc12a1<urehr3>/Slc12a1<urehr3> PMID:20219826
- Wnk4 (WNK lysine deficient protein kinase 4): Wnk4<tm1Pfi>/Wnk4<tm1Pfi> PMID:22550170; Wnk4<tm3.1Suc>/Wnk4<tm3.1Suc> PMID:24655003
- Skic2 (SKI2 subunit of superkiller complex): Skic2<tm2b(EUCOMM)Wtsi>/Skic2<+>
- Unc80 (unc-80, NALCN activator): Unc80<em1(IMPC)Tcp>/Unc80<+>
- Stx19 (syntaxin 19): Stx19<tm1.1(KOMP)Vlcg>/Stx19<tm1.1(KOMP)Vlcg>
- Wfdc18 (WAP four-disulfide core domain 18): Wfdc18<tm1a(KOMP)Wtsi>/Wfdc18<tm1a(KOMP)Wtsi>

Phenotype: decreased circulating chloride level
reduced chloride concentration in the blood
Identifier: MP:0003020
Synonyms: hypochloraemia; hypochloremia; reduced circulating chloride level
Parent terms: is a abnormal circulating chloride level
